Lysine-specific demethylase 6B (KDM6B)
Therapeutic Target Database, literature-reported target

Gene: KDM6B
Synonyms: Lysine demethylase 6B; KIAA0346; Jumonji domain-containing protein 3; JmjC domain-containing protein 3; JMJD3
EC number: EC 1.14.11.-
Function: Histone demethylase that specifically demethylates 'Lys-27' of histone H3, thereby playing a central role in histone code. Demethylates trimethylated and dimethylated H3 'Lys-27'. Plays a central role in regulation of posterior development, by regulating HOX gene expression. Involved in inflammatory response by participating in macrophage differentiation in case of inflammation by regulating gene expression and macrophage differentiation. Plays a demethylase-independent role in chromatin remodeling to regulate T-box family member-dependent gene expression by acting as a link between T-box factors and the SMARCA4-containing SWI/SNF remodeling complex (By similarity).

Drugs by highest clinical status
Investigative: GSK-J1 (inhibitor); IOX1 (inhibitor)
